Relations of Homo sapiens SPAG16 in MSigDB transcription factor motif sets, through Pathway Commons

SPAG16 has its expression controlled by PITX2; RFX1.